# Natural Killer Cell Undefined Mouse

Organism: Mus musculus
Source: Enrichr library CellMarker 2024
Set type: marker genes of a cell type
Resource: http://bio-bigdata.hrbmu.edu.cn/CellMarker/

Genes (21):
- Eomes (eomesodermin)
- Fcgr4 (Fc receptor, IgG, low affinity IV)
- Flt3 (FMS-like tyrosine kinase 3)
- Id2 (inhibitor of DNA binding 2)
- Ifngr1 (interferon gamma receptor 1)
- Il12rb1 (interleukin 12 receptor, beta 1)
- Il2ra (interleukin 2 receptor, alpha chain)
- Il2rb (interleukin 2 receptor, beta chain)
- Il7r (interleukin 7 receptor)
- Itgae (integrin alpha E, epithelial-associated)
- Kit (Kit proto-oncogene receptor tyrosine kinase)
- Klrd1 (killer cell lectin-like receptor, subfamily D, member 1)
- Mme (membrane metallo endopeptidase)
- Ncam1 (neural cell adhesion molecule 1)
- Ncr1 (natural cytotoxicity triggering receptor 1)
- Nfil3 (nuclear factor, interleukin 3, regulated)
- Ptprc (protein tyrosine phosphatase receptor type C)
- Runx1 (runt related transcription factor 1)
- Sell (selectin, lymphocyte)
- Thy1 (thymus cell antigen 1, theta)
- Zbtb16 (zinc finger and BTB domain containing 16)
